microRNA set: KRT17P2
Species: Homo sapiens
Database: miEAA, miRTarBase mature

microRNAs (1):
hsa-miR-124-3p
